Gene set: TEK
Species: Homo sapiens
Database: Harmonizome dataset PhosphoSitePlus Substrates of Kinases
Description: TEK tyrosine kinase, endothelial. This gene encodes a receptor that belongs to the protein tyrosine kinase Tie2 family. The encoded protein possesses a unique extracellular region that contains two immunoglobulin-like domains, three epidermal growth factor (EGF)-like domains and three fibronectin type III repeats. The ligand angiopoietin-1 binds to this receptor and mediates a signaling pathway that functions in embryonic vascular development. Mutations in this gene are associated with inherited venous malformations of the skin and mucous membranes. Alternative splicing results in multiple transcript variants. Additional alternatively spliced transcript variants of this gene have been described, but their full-length nature is not known. [provided by RefSeq, Feb 2014] (NCBI Entrez Gene Database, 7010)
Link: http://www.ncbi.nlm.nih.gov/gene/7010
Set type: kinase
Association: substrate-kinase associations from low-throughput or high-throughput phosphoproteomics data
Measurement: association by data aggregation

Genes (1):
- TEK (TEK receptor tyrosine kinase)
